Organism: Homo sapiens
Source: Enrichr library Tissue Protein Expression from ProteomicsDB
Set type: proteins with high abundance in a cell line or tissue by mass spectrometry
Resource: https://www.proteomicsdb.org/

Genes (301):
SIRT1, PSEN1, EXTL2, CEP89, PIGL, APBB1IP, SUN1, CGREF1, OR2A12, DCAF4, KANK4, SYT14, PTPRS, SLC35A2, CLMP, ARID1A, BRPF3, SLC39A1, HIGD1B, HTRA4, VAMP4, ZNF862, HPDL, ATP23, DNAJA4,
ABCA7, SLC25A14, PDYN, DDX4, AMIGO2, MIB2, TSPAN8, RAB7B, CDCP1, TUSC3, PDE1C, CCDC158, RBM45, IL1RAP, ACSS3, SYT8, KCTD15, LRRC7, THBS3, GRAMD2B, CDC42EP1, FBLN2, BSCL2, SECTM1, PLA2G7,
GRK3, B3GAT2, F5, CLRN2, DDR2, ZNF43, OAS2, ARLN, MFSD1, MAGEE1, DAAM2, SLC52A2, MINDY4B, MED31, CACNB4, TCP10L2, RIPK1, PLPP3, FSBP, RASSF9, GLRX2, PSENEN, CKLF, CD320, KCNIP4,
SLC6A9, OR4K13, ZNF208, LHFPL2, OR2B2, CTXN1, ADCY3, CXADR, PLXNC1, TMEM9, GPR107, YBEY, TCERG1L, CCDC197, SGK2, RMND5B, COL15A1, TULP3, ADGRG3, UCP3, IFNGR2, PALM, TMEM151A, GPC6, MICA,
LIX1L, ZFYVE16, RNF103, TDRD9, CLEC1B, ANO1, TMPRSS11E, GLIPR1, DRP2, IL22, TIGD4, COL27A1, ACAD11, JTB, MARVELD1, FZD6, TLR5, HDC, IFIT3, RERGL, UGGT2, FAM3A, STXBP5, NLGN2, SDC4,
SPDEF, FAM43B, NR2F2, MUC1, EPG5, ARHGEF3, GLDN, EPHA7, LRP10, C1orf174, LOX, LPAR1, FBXW12, CTU2, PLIN2, TMUB2, TMEM150C, RBMXL2, FBLN7, IFRD1, TOP3A, SERPINE2, C9orf40, JARID2, ZFTRAF1,
TMEM8B, HACD1, ZNF888, FBXL2, RANGRF, TMEM59, MANBAL, SPPL2B, GPR180, EPHA5, POC1A, NEU2, RBIS, NPL, PPP1R12C, BAIAP2L2, SLC19A1, ITM2C, PKD1, MMAA, SLC9A6, SNX31, GPAT3, GIMAP8, FBXO15,
MYH13, ANK1, SYT16, PATL1, SETD4, ODAD4, FAM193B, CD70, DYNC2H1, ARHGAP5, AHRR, DNAH1, PCDHAC2, SPON2, HMGCR, POFUT4, ANXA2P2, OR6N2, RGS8, ACTR5, ALG14, ASIC5, TRIM36, SETD1B, AGBL3,
SQLE, RIGI, STC1, PHF23, CARD9, C19orf53, ZNF430, CYSTM1, NMT2, OSMR, C14orf119, DNAH8, CHD7, NBEAL1, PHLDA1, OLFML2A, LRRC27, TMEM160, TAPBPL, MYO9A, WLS, DHRS3, KDM5D, IFNK, MSANTD3,
MYO18A, TXNDC15, CLP1, IGSF1, ZNF217, CAMK2B, CCNB2, BNIP3L, HLA-C, CUX2, HHIP, TUT7, TP53, SEC16B, DPEP1, GPRIN1, FRMPD4, MDK, MX1, DYRK4, CEP72, IL27, ZFP91, GPAM, SERINC1,
SPG11, HMCN1, SSC5D, SLC37A3, HDAC9, SLC25A37, ELAPOR1, CCN2, MRPL47, HSFX1, EGFL6, NEB, TRMU, MGAT4B, DAXX, UBIAD1, MICALL1, BPTF, SLC25A33, SLC25A29, ERBB2, MAST4, BRS3, B3GALT6, TMEM47,
HPSE, CDKN2A, AFAP1L2, KAZN, GPR141, REV1, MYF6, FAM20B, KL, CDH11, MYT1L, ANKRD55, FAM186B, LZTS1, C1orf87, MGP, BNIP3, MOSPD1, ARHGEF10, SLC16A2, ZNF528, CD99L2, LCE3D, RRAGA, SERPINI1,
NR1D1

Gene set: BT-549 cell
